lithium ion transport
Macaca mulatta, Gene Ontology annotations

The directed movement of lithium ion into, out of or within a cell, or between cells, by means of some agent such as a transporter or pore.

Identifier: GO:0010351
Synonyms: lithium transport
Parent terms: is a metal ion transport
Aspect: biological process
Evidence codes: IEA electronic annotation

Genes annotated directly (1):
- SLC9B2 (solute carrier family 9 member B2): involved in, IEA
